GO term: regulation of protein folding
Species: Saccharomyces cerevisiae S288C
Database: Gene Ontology annotations
Description: Any process that modulates the frequency, rate or extent of protein folding.
Identifier: GO:1903332
Parent terms: is a regulation of cellular process
Regulates: regulates protein folding
Child terms with annotated genes: regulation of protein folding in endoplasmic reticulum (1); negative regulation of protein folding (1)
Aspect: biological process
Evidence codes: IDA direct assay

Genes annotated directly (1):
- FPR1 (peptidylprolyl isomerase FPR1): involved in, IDA PMID:34534579

Further genes annotated to more specific terms (2):
- ERV2 (flavin-linked sulfhydryl oxidase)
- PLP2 (Plp2p)
